Gene list: POST BRONCHODILATOR FEV1/FVC RATIO IN COPD
Species: Homo sapiens
Database: Enrichr library GWAS Catalog 2025
Set type: genes mapped to variants associated with a trait
Resource: https://www.ebi.ac.uk/gwas

Genes (48):
DNAH5, SNTG2, LYSMD4, MMP12, GCNT1, GABRG2, TAFA2, TOX2, SPAG16, IREB2, EFHC1, C7, RNPEP, FBXL7, LPO, CHRNB4, CLEC4F, CFH, MPO, OR8U8, BNC2, MPZL1, NRG1, TBX4, MMP3,
PTPRD, MMS22L, TMEM267, ITGA4, SULF2, CFI, PAIP1, HYKK, KLHL32, DENND3, BTBD9, PCDH15, NNT, MKS1, CCL28, PRKCB, SPINK14, CHRNA5, CHRNA3, ADGRL3, TENT2, PPM1L, PRDM16
